oxidoreductase activity, acting on NAD(P)H
Candida albicans SC5314, Gene Ontology annotations

Catalysis of an oxidation-reduction (redox) reaction in which NADH or NADPH acts as a hydrogen or electron donor and reduces a hydrogen or electron acceptor.

Identifier: GO:0016651
Parent terms: is a oxidoreductase activity
Child terms with annotated genes: NADH dehydrogenase activity (14); NADPH dehydrogenase activity (10); oxidoreductase activity, acting on NAD(P)H as acceptor (1); oxidoreductase activity, acting on NAD(P)H, heme protein as acceptor (5); oxidoreductase activity, acting on NAD(P)H, quinone or similar compound as acceptor (18); oxidoreductase activity, acting on NAD(P)H, oxygen as acceptor (6)
Aspect: molecular function
Evidence codes: IBA biological aspect of ancestor; IEA electronic annotation

Genes annotated directly (3):
- ADH3 (Adh3p): enables, IBA
- CAALFM_C204480WA (uncharacterized protein): enables, IBA
- ADH5 (Adh5p): enables, IBA

Genes annotated directly: enables, IEA (11):
CAALFM_CR03300CA, CAALFM_C305080WA, CAALFM_C109020WA, CAALFM_CR10140WA, NUC2, IFR2, COX15, CAALFM_C406280CA, CAALFM_C604410CA, IFR1, ALI1

Further genes annotated to more specific terms (36):
- CAALFM_CR00380WA (uncharacterized protein)
- CAALFM_C601420CA (uncharacterized protein)
- CAALFM_CR07170WA (uncharacterized protein)
- OYE2 (NADPH dehydrogenase)
- PST3 (flavodoxin-like fold family protein)
- FMA1 (Fma1p)
- YCP4 (flavodoxin-like fold family protein)
- SOU2 (Sou2p)
- NAD6 (NADH dehydrogenase subunit 6)
- OYE22 (Oye22p)
- NAD5 (NADH dehydrogenase subunit 5)
- CAALFM_C104430CA (sepiapterin reductase family protein)
- CAALFM_CR09110CA (cytochrome-b5 reductase)
- SOU1 (Sou1p)
- MCR1 (cytochrome-b5 reductase)
- CFL11 (Cfl11p)
- OYE32 (Oye32p)
- ZTA1
- FESUR1 (Fesur1p)
- YMX6 (Ymx6p)
- CBR1 (Cbr1p)
- OYE23 (Oye23p)
- NAD4 (NADH dehydrogenase subunit 4)
- CAALFM_C111290WA (uncharacterized protein)
- PST2 (Pst2p)
- NCP1 (Ncp1p)
- NAD1 (NADH dehydrogenase subunit 1)
- NAD2 (NADH dehydrogenase subunit 2)
- CAALFM_C102030CA (uncharacterized protein)
- NAD4L (NADH dehydrogenase subunit 4L)
- PST1 (Pst1p)
- EBP7 (Ebp7p)
- NAD3 (NADH dehydrogenase subunit 3)
- NDH51 (Ndh51p)
- CAALFM_C703350CA (aldo-keto reductase superfamily protein)
- EBP1 (Ebp1p)
